ut1
Caenorhabditis elegans, WormBase anatomy annotations

uterine toroidal epithelial cell.

Identifier: WBbt:0006785
Parent terms: is a uterine toroidal epithelial cell

Genes expressed here (6):
- ina-1 (Integrin alpha ina-1): WBPaper00050256
- itr-1 (Inositol 1,4,5-trisphosphate receptor itr-1): WBPaper00003693 | enriched, WBPaper00065841
- nhx-3 (putative Na(+)/H(+) antiporter nhx-3): WBPaper00005421
- pes-8 (Patterned Expression Site): WBPaper00001752 | enriched, WBPaper00065841
- sca-1 (Calcium-transporting ATPase): WBPaper00004979
- ser-2 (G-protein coupled receptors family 1 profile domain-containing protein;Tyramine receptor Ser-2): WBPaper00024620

Genes expressed here: enriched, WBPaper00065841 (198):
K02B7.3, ZK795.6, ule-5, F58D5.2, K09A9.8, Y66A7A.7, M02D8.2, C15A11.4, W01A8.8, Y45F10C.2, W03G11.2, K08D8.6, F14F7.7, B0416.11, linc-19, clc-15, ifa-4, C14A4.7, dhs-21, scl-18, C08A9.10, T25D3.3, F10E9.12, nhr-210, ZK1290.10,
ttr-45, F31D5.1, F54F7.9, F35E12.4, K10C2.14, F55C10.5, rhy-1, ttr-34, Y37A1A.3, sth-1, cpi-1, ule-2, Y71H2AM.12, pes-23, F22B5.6, sox-2, F54F7.3, C36B1.6, Y79H2A.2, C04C11.1, E04F6.8, D2007.1, R02D5.3, F09E10.1, cest-4,
ttr-8, anp-1, F30A10.13, C27A7.3, T19E7.6, lim-6, F35E12.6, D1086.7, T25B2.2, F08F1.4, Y25C1A.14, ZC513.7, ttr-15, ule-1, F27D9.12, T08D10.3, fipr-29, ugt-24, spin-1, F23F1.6, nac-2, F59A6.12, ttr-2, C10B5.3, Y36E3A.2,
ZK899.2, nep-14, F27D9.13, C10A4.4, K10C2.7, F26E4.2, C18E9.9, F56C9.8, mnm-2, nspe-4, D1086.19, W02D9.2, C48B4.8, stha-3, linc-41, clec-97, C18B2.5, pin-2, spex-3, D2096.13, F47E1.4, F14F7.5, F43D2.6, C33G8.2, ZK930.2,
C46C2.5, C10C5.3, nhr-69, flor-1, F43G6.4, C02F12.5, ZK669.2, vab-23, clc-1, pat-12, Y116F11B.17, D1086.10, F30A10.11, sto-1, T28C12.6, nep-4, C10C5.4, nssp-41, C08F11.12, Y113G7B.14, K11D12.13, ttr-51, ugt-4, F17E9.2, crb-3,
F49H12.7, col-116, H29C22.1, mlc-7, W05B10.3, Y51H7C.13, Y39H10B.2, ceh-63, D2096.5, ZK813.2, F30A10.14, C41G11.1, Y106G6D.8, ZK813.3, C16B8.3, mlck-1, K04G2.9, C48E7.1, Y51H7C.1, ttr-3, nhr-76, F07G6.10, swm-1, K10C2.8, C17H12.11,
F25H5.8, F17H10.2, pept-2, tyr-2, lips-16, C09G9.8, H01G02.1, F49E12.8, chpf-1, H09G03.1, F47B10.5, ifb-1, ttr-32, F53A9.6, xtr-1, C54F6.5, acp-1, F17E9.3, ugt-49, Y45F10C.4, nlp-40, zig-9, lim-8, nex-3, D1086.18,
F54F7.14, ule-4, K07A1.6, C51E3.6, C30G7.4, R11H6.4, C06A12.3, nas-5, pals-34, pals-31, dbd-10, F55D12.2, C10G8.4, ugt-31, K07A1.13, srm-3, pgp-11, mlp-1, linc-21, ZC412.10, C10A4.9, F27D9.7, Y57E12B.10
